Organism: Homo sapiens
Source: DSigDB
Evidence: ChEMBL activity

Targets (2):
- EHMT2 (euchromatic histone lysine methyltransferase 2): Potency 7519.3 nM
- NFE2L2 (NFE2 like bZIP transcription factor 2): Potency 14581.0 nM

Compound: triprolidine
